Phenotype: Antimitochondrial antibody positivity
Species: Homo sapiens
Database: Human Phenotype Ontology gene annotations
Description: The presence of autoantibodies (immunoglobulins) in the serum that react against mitochondria.
Identifier: HP:0030167
Synonyms: Serum antimitochrondrial antibodies
Parent terms: is a Autoimmune antibody positivity

Genes with this phenotype in their diseases (11):
- LYN (LYN proto-oncogene, Src family tyrosine kinase): autoinflammatory disease, systemic, with vasculitis (OMIM:620376, 1/1)
- CD247 (CD247 molecule): immunodeficiency 25 (OMIM:610163, 1/2)
- LBR (lamin B receptor): Reynolds Syndrome (OMIM:613471, 1/1)
- TNFSF15 (TNF superfamily member 15): Primary biliary cholangitis (ORPHA:186, very frequent)
- SPIB (Spi-B transcription factor): Primary biliary cholangitis (ORPHA:186, very frequent)
- IRF5 (interferon regulatory factor 5): Primary biliary cholangitis (ORPHA:186, very frequent)
- MMEL1 (membrane metalloendopeptidase like 1): Primary biliary cholangitis (ORPHA:186, very frequent)
- IL12A (interleukin 12A): Primary biliary cholangitis (ORPHA:186, very frequent)
- TNPO3 (transportin 3): Primary biliary cholangitis (ORPHA:186, very frequent)
- IL12RB1 (interleukin 12 receptor subunit beta 1): Primary biliary cholangitis (ORPHA:186, very frequent)
- POU2AF1 (POU class 2 homeobox associating factor 1): Primary biliary cholangitis (ORPHA:186, very frequent)
